choroid plexus papilloma
Homo sapiens, Rat Genome Database disease ontology annotations

A usually benign neoplasm that arises from the cuboidal epithelium of the choroid plexus and takes the form of an enlarged CHOROID PLEXUS, which may be associated with oversecretion of CSF. The tumor usually presents in the first decade of life with signs of increased intracranial pressure including HEADACHES; ATAXIA; DIPLOPIA; and alterations of mental status. In children it is most common in the lateral ventricles and in adults it tends to arise in the fourth ventricle. Malignant transformation to choroid plexus carcinomas may rarely occur. (Adams et al., Principles of Neurology, 6th ed, p667; DeVita et al., Cancer: Principles and Practice of Oncology, 5th ed, p2072)

Identifier: DOID:2626
Synonyms: childhood choroid plexus papilloma; choroid plexus papilloma, no ICD-O subtype; choroid plexus papillomas; CPP; papilloma of choroid plexus; papilloma of the choroid plexus
Parent terms: is a central nervous system benign neoplasm; is a papilloma; is a cerebrovascular benign neoplasm; is a Choroid Plexus Neoplasms
Evidence codes: EXP inferred from experiment; IAGP association of genotype and phenotype

Genes annotated directly (1):
- TP53 (tumor protein p53): EXP from CTD; IAGP from ClinVar; IAGP from OMIM; 6 more
